# positive regulation of gene expression

Organism: Macaca mulatta
Source: Gene Ontology annotations
Aspect: biological process
Further genes annotated only to more specific terms: 536
Evidence codes: IBA biological aspect of ancestor; IEA electronic annotation; ISS sequence or structural similarity

Any process that increases the frequency, rate or extent of gene expression. Gene expression is the process in which a gene's coding sequence is converted into a mature gene product (protein or RNA).

Genes annotated directly (5):
- CUX2 (cut like homeobox 2): involved in, IEA; ISS (occurs in cortical layer II; occurs in cortical layer III)
- ACTG2 (actin gamma 2, smooth muscle): involved in, ISS (has input UniProtKB:E1C3A6)
- SRY (sex determining region Y): involved in, ISS; IEA
- ACTA2 (actin alpha 2, smooth muscle): involved in, ISS (has input UniProtKB:E1C3A6)
- ACTC1 (actin alpha cardiac muscle 1): involved in, ISS (has input UniProtKB:E1C3A6)

Genes annotated directly: involved in, IEA (243):
CLDN3, IL1A, OVOL2, WNT6, CD34, GDF7, LEF1, ADAM19, CTCFL, PTGFR, MAPK9, CALCOCO1, PPARD, IFNGR1, MSN, FOXD1, EZR, TRIM6, GATA2, ALOX12B, CD74, ATP13A2, POU4F1, IL4, RHOXF1,
GSK3B, PHB1, CDH5, RDX, NOTCH1, ITGB3, BMP4, GATA4, ID2, HCFC1, DROSHA, TP53, ZC3H12A, BCL3, MEF2A, MYOCD, DDX3X, TADA3, MMP12, A0A1D5QE29, SFRP4, CALCR, MYC, RAMP3, TLR9,
MT3, AVP, SLC38A2, CD36, PPARGC1A, LAMP3, PLAG1, GSN, DLL4, NOG, INS, EIF2AK3, NFE2L2, ANK2, E2F1, DDRGK1, FCER2, CD28, INHBA, BMP7, MAPK11, ZNF804A, DGKQ, ANGPT1, CD3E,
MYOM1, AGO3, WNT3A, NTRK3, PF4, SMAD4, BRCA1, PKP1, HAND2, AGER, MYLK2, TREM2, BRAF, MAPK14, IFNG, ITGAD, ATF4, MAP2K2, AMH, PDCD10, WT1, CALR, RARA, MAZ, LRP3,
MITF, TP53INP1, FMR1, MBIP, ODAM, TLR6, ROCK1, SMO, EPB41L4B, HSF1, EMILIN1, RELA, EGF, CLDN19, OSR1, CYP26B1, A0A1D5Q1A7, PIK3CD, ITGB8, PIP, TLR2, PTPN22, CSF1, SP1, PID1,
CTCF, MYD88, PLCG2, HOXA5, STOX1, MAP2K1, ETS1, PSEN1, CSF2, TNF, PAWR, TGFBR3, VSIR, RHOXF2, AKT1, RPS3, GDF2, ADM2, POU3F1, WNT3, SLC26A9, TESC, BLNK, NFATC2, FUBP3,
PRKN, APP, C1QTNF1, VPS35, YAP1, PABPC4L, DNAJA4, ATM, PIK3R3, SPRY2, BMP6, SOX11, WNT16, SRSF1, TLR3, AGR2, SMAD3, TLE1, FUBP1, MLLT6, ZNF346, TGFB1, VDR, TRAF2, LDLR,
VSTM2A, ADTRP, SETD1A, ID3, EPHX2, EGR1, DNMT1, RIPK1, RNF207, GATA5, IL1B, P2RX7, TGFB2, PAX6, WNT5A, NKX2-1, HGS, STAT3, TRPV4, SEC16B, TTN, CRP, HIF1A, MYCN, TLR4,
RIGI, DNMT3B, BMP2, PDGFB, HINFP, ACTG1, SPI1, CLEC7A, NTRK2, KLF4, ATF2, RBMS3, STAP1, SH3PXD2B, MEF2C, FOXC1, ATF3, IGF1, CITED2, RGCC, PARK7, TICAM1, PABPC1L, ZPR1, SNF8,
VIM, TMEM119, TFRC, FN1, NR0B2, TTBK1, SLC6A4, NAT8, CDC45, ID1, MAFG, MAPK8, HMGN5, ARRB2, OCLN, NR5A1, HOXD3, DKK1

Genes annotated directly: involved in, IBA (6):
- LOC100427967 (galectin-9)
- LOC106993942 (galectin-9B)
- MED23 (mediator complex subunit 23)
- MED26 (mediator complex subunit 26)
- PDCL3 (phosducin like 3)
- ZBTB7B (zinc finger and BTB domain containing 7B)

Genes annotated directly: involved in, IEA; ISS (11):
- AR (androgen receptor)
- CTSH (cathepsin H)
- GAS6 (growth arrest specific 6)
- GPER1 (G protein-coupled estrogen receptor 1)
- HMGB2 (high mobility group box 2)
- HPN (hepsin)
- MED1 (mediator complex subunit 1)
- NKX3-1 (NK3 homeobox 1)
- RAMP2 (receptor activity modifying protein 2)
- SOX9 (SRY-box transcription factor 9)
- TGFBR1 (transforming growth factor beta receptor 1)

Genes annotated directly: involved in, ISS (4):
- CCL3 (chemokine (C-C motif) ligand 3)
- PPM1F (protein phosphatase, Mg2+/Mn2+ dependent 1F)
- LILRB1 (leukocyte immunoglobulin like receptor B1)
- HMGA2 (high mobility group AT-hook 2)

Identifier: GO:0010628
Parent terms: is a regulation of gene expression; is a positive regulation of macromolecule biosynthetic process
Regulates: positively regulates gene expression
Child terms with annotated genes: positive regulation of cytokine production (354); positive regulation of production of molecular mediator of immune response (85); negative regulation of heterochromatin formation (10); positive regulation of RNA splicing (21); positive regulation of translation (101); negative regulation of post-transcriptional gene silencing (10); negative regulation of gene silencing by regulatory ncRNA (13); positive regulation of gene expression, epigenetic (47); negative regulation of mRNA catabolic process (63); positive regulation of protein maturation (17); positive regulation of miRNA processing (4); positive regulation of 3'-UTR-mediated mRNA stabilization (4)
